Organism: Homo sapiens
Source: Harmonizome dataset GeneRIF Biological Term Annotations
Set type: biological term
Association: gene-biological term associations from literature-supported statements describing functions of genes
Measurement: association by literature curation

Genes (48):
CCNL2, PABPN1, PDCD1, JUN, IDS, CAPN3, KLK7, WFS1, BAIAP2, MAPK1, BAG3, CHGA, ITGA2, HPSE, TRPC4, PDE4A, ATP2B4, UHRF2, CYP21A2, NCKIPSD, RGN, CYBB, ZNF552, MAPK3, TNFAIP1,
ATP1B1, SLC6A2, TP53, MED29, EPB41L3, ZNF415, KCNE1, TM4SF5, CTCF, EGFR, SLC31A2, RAPGEF6, ZNF446, PCNP, SIMC1, CYP11B2, CRLS1, CTBP1, GAREM1, GADD45GIP1, CCNL1, CYP11B1, SPRYD4

Gene list: cos7
